regulation of septum digestion after cytokinesis
Candida albicans SC5314, Gene Ontology annotations

Any process that modulates the rate, frequency or extent of the process of physically separating the septal cell wall material by enzymatic digestion, that occurs after daughter cells are separated by cytokinesis.

Identifier: GO:0010590
Synonyms: regulation of mitotic cytokinetic cell separation
Parent terms: is a regulation of cellular process
Regulates: regulates septum digestion after cytokinesis
Aspect: biological process
Evidence codes: IEA electronic annotation

Genes annotated directly (2):
- RHO3 (Rho family GTPase): acts upstream of or within, IEA
- RPB7 (DNA-directed RNA polymerase II subunit): acts upstream of or within, IEA
